Sorex samniticus: curated Gene Ontology annotations
Source: UniProt-GOA
Evidence codes: ISS sequence or structural similarity

mitochondrial inner membrane (cellular component, GO:0005743)
- MT-CYB (Cytochrome b): located in, ISS
